steroid receptor RNA activator RNA binding
Rattus norvegicus, Gene Ontology annotations

Binding to a steroid receptor RNA activator RNA (SRA). SRA enhances steroid hormone receptor transcriptional activity as an RNA transcript by an indirect mechanism that does not involve SRA-steroid receptor binding.

Identifier: GO:0002153
Synonyms: SRA binding
Parent terms: is a single-stranded RNA binding
Aspect: molecular function
Evidence codes: ISO sequence orthology; ISS sequence or structural similarity

Genes annotated directly (3):
- Pus1 (pseudouridine synthase 1): enables, ISS; ISO
- Sra1 (steroid receptor RNA activator 1): enables, ISO
- Thra (thyroid hormone receptor alpha): enables, ISO

Shown not to apply (1):
- Sra1 : enables, ISS; ISO
